Organism: Homo sapiens
Source: Enrichr library Rummagene transcription factors
Set type: gene sets mined from supplementary tables of open-access papers
Resource: https://rummagene.com/

Genes (36):
C8B, CTR9, FXR2, PARN, ACSS2, CAPNS1, DCP2, BTN2A2, RBIS, POMGNT2, KIF1A, SLC6A7, BTN2A3P, NFYA, PDK4, MRGBP, OTUD7B, PRXL2A, TNFAIP8, MAP1A, TLE6, DNASE2, PALM3, ERC1, PCBP1,
EFNA4, MT1X, BTN2A1, TXLNB, SLC12A6, MT2A, SPR, ULK2, RNPEP, FBXO44, TNRC6A

Gene list: PMC10243915-uxad037 Suppl Supplementary Table S1B-Table s3b.pdf-90-CREBZF CREBZF
Study: PMC10243915
